Set: mitochondrial transmembrane transport
Species: Homo sapiens
Database: Harmonizome dataset GO Biological Process Annotations 2015
Description: The process in which a solute is transported from one side of a membrane to the other into, out of or within a mitochondrion. (Gene Ontology, GO_1990542)
Link: http://amigo.geneontology.org/amigo/term/GO:1990542
Set type: biological process

Genes (46):
TOMM22 SMDT1 ATP5F1E MT-ATP8 TIMM9 ATP5F1A ACACA SAMM50 HSPA4 ATP5PO ATP5F1D CPT1B DNLZ ATP5PF ATP5PD PRKAA2 ATP5ME MT-ATP6 NDUFA13 TIMM10 DMAC2L TIMM22 STOML2 MICU1 ATP5MC1
PAM16 PRKAB2 HSP90AA1 ATP5MC3 ATP5MF SLC25A33 CPT2 ATP5F1C ATP5F1B PRKAG2 CHCHD4 ACACB MCU TIMM44 SLC25A20 ATP5MG CPT1A TIMM21 ATP5PB ATP5MC2 TOMM7
